# steroid dehydrogenase activity, acting on the CH-OH group of donors, NAD or NADP as acceptor

Organism: Rattus norvegicus
Source: Gene Ontology annotations
Aspect: molecular function
Evidence codes: IEA electronic annotation; ISO sequence orthology

Catalysis of an oxidation-reduction (redox) reaction in which a CH-OH group acts as a hydrogen or electron donor and reduces NAD+ or NADP, and in which one substrate is a sterol derivative.

Genes annotated directly (1):
- Akr1c2 (aldo-keto reductase family 1, member C2): enables, ISO

Genes annotated directly: enables, IEA (4):
- Sdr42e1 (short chain dehydrogenase/reductase family 42E, member 1)
- Hsd17b3 (hydroxysteroid (17-beta) dehydrogenase 3)
- Sdr42e2 (short chain dehydrogenase/reductase family 42E, member 2)
- Hsd17b12 (hydroxysteroid (17-beta) dehydrogenase 12)

Further genes annotated to more specific terms (34):
Akr1b10 Akr1b15 Akr1c1 Akr1c12 Akr1c12l1 Akr1c13 Akr1c14 Akr1c19 Akr1c3 Akr1d1 Cbr3 Dhrs11 Dhrs4 Dhrs9 Hsd11b1 Hsd11b2 Hsd17b1 Hsd17b10 Hsd17b11 Hsd17b13 Hsd17b2 Hsd17b4 Hsd17b6 Hsd17b7 Hsd17b8
Hsd3b1 Hsd3b2 Hsd3b3 Hsd3b5 Nsdhl Rdh16 Rdh5 Rdh8 Srd5a2

Identifier: GO:0033764
Parent terms: is a steroid dehydrogenase activity; is a oxidoreductase activity, acting on the CH-OH group of donors, NAD or NADP as acceptor
Child terms with annotated genes: 3-beta-hydroxysteroid dehydrogenase [NAD(P)+]/C4-decarboxylase activity (1); 3-beta-hydroxysteroid 3-dehydrogenase (NADP+) activity (10); 3-beta-hydroxy-Delta5-steroid dehydrogenase (NAD+) activity (4); estradiol 17-beta-dehydrogenase [NAD(P)+] activity (18); cholate 7-alpha-dehydrogenase (NAD+) activity (1); 17-beta-hydroxysteroid dehydrogenase (NAD+) activity (9); 17-alpha,20-alpha-dihydroxypregn-4-en-3-one dehydrogenase [NAD(P)+] activity (2); 7-beta-hydroxysteroid dehydrogenase (NADP+) activity (2); androsterone dehydrogenase [NAD(P)+] activity (12); androstan-3-alpha,17-beta-diol dehydrogenase (NAD+) activity (5); 11-beta-hydroxysteroid dehydrogenase (NAD+) activity (1); 11-beta-hydroxysteroid dehydrogenase (NADP+) activity (1); 17-beta-hydroxysteroid dehydrogenase (NADP+) activity (12); chenodeoxycholate 7-alpha-dehydrogenase (NAD+) activity (1); isoursodeoxycholate 7-beta-dehydrogenase (NAD+) activity (1); ursodeoxycholate 7-beta-dehydrogenase (NAD+) activity (1); 3-alpha-hydroxysteroid 3-dehydrogenase [NAD(P)+] activity (6)
